Organism: Pseudomonas putida KT2440
Source: iModulonDB, dataset precise321
Method: independent component analysis of an RNA expression compendium
Expression variance explained: 1.15%

Member genes:
- PP_0023: conserved hypothetical protein
- PP_5422: hypothetical protein
- PP_0241: Transporter [Coenzyme transport and metabolism]
- pqqA (PP_0380): Coenzyme PQQ synthesis protein A
- rpsT (PP_0600): 30S ribosomal protein S20 [Translation, ribosomal structure and biogenesis]
- capB (PP_1099): Cold shock protein CapB [Transcription]
- PP_1249: conserved protein of unknown function, DUF4223 family [Function unknown]
- imm (PP_1305): Colicin-E7 immunity protein [Function unknown]
- PP_1576: putative Immunity protein [Function unknown]
- acpP (PP_1915): acyl carrier protein [Lipid transport and metabolism]
- PP_2118: conserved protein of unknown function
- PP_2275: conserved protein of unknown function
- PP_2276: putative phage exonuclease [Replication, recombination and repair]
- PP_2294: conserved exported protein of unknown function
- hupB (PP_2303): DNA binding regulator, beta subunit B [Replication, recombination and repair]
- oprI (PP_2322): Major outer membrane lipoprotein [Function unknown]
- cspA-II (PP_2463): nucleic acid cold-shock chaperone [Transcription]
- PP_5540: conserved protein of unknown function
- PP_2899: conserved exported protein of unknown function
- PP_5550: conserved protein of unknown function [Function unknown]
- PP_5620: conserved protein of unknown function
- PP_3704: conserved protein of unknown function
- PP_3904: conserved protein of unknown function
- infA (PP_4007): Translation initiation factor IF-1 [Translation, ribosomal structure and biogenesis]
- PP_4593: conserved protein of unknown function [Function unknown]
- secG (PP_5706): Sec translocation complex - SecG subunit [Intracellular trafficking, secretion, and vesicular transport]
- PP_4720: putative RNA binding protein [Translation, ribosomal structure and biogenesis]
- rpmE (PP_5087): ribosomal protein L31 [Translation, ribosomal structure and biogenesis]

iModulon: Unchar-2 iModulon
Function: Unknown
Category: Uncharacterized
